Organism: Bos taurus
Source: Gene Ontology annotations
Aspect: molecular function
Evidence codes: IBA biological aspect of ancestor

Genes annotated directly (1):
- AASS (aminoadipate-semialdehyde synthase): enables, IBA

GO term: saccharopine dehydrogenase activity
Catalysis of the cleavage of N6-(L-1,3-dicarboxypropyl)-L-lysine to release an amino acid (lysine or glutamate), with the concomitant reduction of an electron acceptor.
Identifier: GO:0004753
Parent terms: is a oxidoreductase activity, acting on the CH-NH group of donors, NAD or NADP as acceptor
Child terms with annotated genes: saccharopine dehydrogenase (NADP+, L-lysine-forming) activity (1); saccharopine dehydrogenase (NAD+, L-glutamate-forming) activity (1)
